NEUROFIBRILLARY TANGLES
Homo sapiens, Enrichr library GWAS Catalog 2025

Set type: genes mapped to variants associated with a trait
Resource: https://www.ebi.ac.uk/gwas

Genes (42):
- ADAMTS12 (ADAM metallopeptidase with thrombospondin type 1 motif 12)
- APOE (apolipoprotein E)
- ATOSA (atos homolog A)
- BIN1 (bridging integrator 1)
- BLK (BLK proto-oncogene, Src family tyrosine kinase)
- BZW2 (basic leucine zipper and W2 domains 2)
- CABLES1 (Cdk5 and Abl enzyme substrate 1)
- EPHB1 (EPH receptor B1)
- FOXQ1 (forkhead box Q1)
- GALNT10 (polypeptide N-acetylgalactosaminyltransferase 10)
- GPR149 (G protein-coupled receptor 149)
- HHAT (hedgehog acyltransferase)
- HLA-DRB1 (major histocompatibility complex, class II, DR beta 1)
- HMHB1 (histocompatibility minor HB-1)
- ITGA4 (integrin subunit alpha 4)
- KIF14 (kinesin family member 14)
- KLF10 (KLF transcription factor 10)
- KLF12 (KLF transcription factor 12)
- KTN1 (kinectin 1)
- L3MBTL4 (L3MBTL histone methyl-lysine binding protein 4)
- MACROD2 (mono-ADP ribosylhydrolase 2)
- MCC (MCC regulator of Wnt signaling pathway)
- MFAP3 (microfibril associated protein 3)
- MYCT1 (MYC target 1)
- MYO1D (myosin ID)
- NECTIN2 (nectin cell adhesion molecule 2)
- OR4A5 (olfactory receptor family 4 subfamily A member 5)
- PDE8A (phosphodiesterase 8A)
- PIWIL3 (piwi like RNA-mediated gene silencing 3)
- PPP2R3A (protein phosphatase 2 regulatory subunit B''alpha)
- PSTPIP1 (proline-serine-threonine phosphatase interacting protein 1)
- RASSF5 (Ras association domain family member 5)
- RBFOX1 (RNA binding fox-1 homolog 1)
- SLC17A4 (solute carrier family 17 member 4)
- SVIL (supervillin)
- TFRC (transferrin receptor)
- TNNT2 (troponin T2, cardiac type)
- TRAPPC12 (trafficking protein particle complex subunit 12)
- TSPAN13 (tetraspanin 13)
- USP39 (ubiquitin specific peptidase 39)
- ZC2HC1B (zinc finger C2HC-type containing 1B)
- ZNF281 (zinc finger protein 281)
